autosomal recessive autoinflammation, panniculitis, and dermatosis syndrome
Homo sapiens, DISEASES (Jensen lab), knowledge channel; confidence from 1 to 5

An autoinflammation, panniculitis, and dermatosis syndrome characterized by neonatal onset of recurrent fever, erythematous rash with painful nodules, painful joints, and lipodystrophy and has material basis in homozygous or compound heterozygous loss-of-function mutation in the OTULIN gene on chromosome 5p15.

Identifier: DOID:0080163
Synonyms: AIPDS; AIPDSB; infantile-onset periodic fever-panniculitis-dermatosis syndrome; ORAS; OTULIN-autoinflammatory syndrome; OTULIN-related autoinflammatory syndrome
Parent terms: is a autosomal recessive disease; is a autoinflammation, panniculitis, and dermatosis syndrome; is a Hereditary Autoinflammatory Diseases

Genes annotated directly (1):
- OTULIN (OTU deubiquitinase with linear linkage specificity): confidence 5, MedlinePlus
